Set: gene silencing by miRNA (GO:0035195)
Species: Drosophila melanogaster
Database: FlyEnrichr library GO Biological Process GeneRIF
Set type: genes linked to the term through PubMed papers that mention both

Genes (9):
- Nbr (Nibbler)
- mir-iab-8 (mir-iab-8 stem loop)
- drosha (drosha)
- Rox8 (Rox8)
- ban
- elav (embryonic lethal abnormal vision)
- hpo (hippo)
- pasha (partner of drosha)
- ctp (cut up)
